Organism: Homo sapiens
Source: TISSUES (Jensen lab), knowledge channel; confidence from 1 to 5 (part 2 of 2)
Aspect: BrendaTissueOBO

Genes annotated directly: confidence 4, UniProtKB-RC, continued:
TNNC2, MAST4, TUBA1B, F8WBD0_HUMAN, USP8, VOPP1, CCNT2, ELF5, MYRIP, MAPK14, NAALADL1, LIPC, SLC1A5, TCIRG1, NEUROG3, PLEKHM1, SIN3A, ELAC2, STON2, ZNF555, NEK1, CYP1A2, MCM10, TERF2IP, MNMIP1,
CHID1, BCO2, SERPINA5, GUCA2B, ELP2, GATD3, AEBP1, SF1, DNTTIP2, TPM4, CSNK1D, ARHGEF5, TAF1B, ZNF195, HAO1, SLC6A19, C4orf46, MAN1C1, GPD1, SDHAF3, MPND, SPRING1, FAM110B, CAPZA1, AGAP1,
OXA1L, HSPA5, PDE3B, DNA2, S100A16, RETREG3, TOMM20, WDR83OS, GOPC, ANKRA2, SERF2, FLRT2, HECTD1, HAUS7, ME1, SLC7A5, SLCO1B1, PARP11, AHCYL2, ABCG2, PRDX5, FAM171A1, MDH1, ST6GALNAC6, CHCHD4,
LYSMD3, EBAG9, CDK12, LRRC37B, FBXO38, GOT2, SF3A3, EEF1A1, ANKRD11, CAPRIN1, PTMS, HOXD9, STK17A, SCLY, SGO2, CARS1, FASTKD2, REXO4, ZFP91, IDUA, SCP2, GNE, MON1B, RBM12B, MMP26,
LAMTOR2, GAS1, ANXA2, SUN1, DRD5, PPP1R14A, RIPOR1, MGAT1, IL18, F11, TMEM105, STOML2, ASB11, MIPEP, PEPD, MAPKAPK5, TADA2B, NUP98, CYP27B1, ERAL1, ACOT4, F8, IMPDH1, NR1H4, PRPF8,
SNX1, HSPBP1, WNK3, PDK2, PARP8, ARHGAP21, SLC5A10, TCF19, APOBEC3F, TPR, RBSN, STARD4, PCYOX1L, ZNF160, LDHA, FANCC, UQCRQ, PIBF1, MLNR, ZZEF1, HCST, AZGP1, PRKACB, S100A5, ZNF213,
KIFC2, PMS2, P2RY4, POFUT4, CYP3A5, FOXP1, AZIN1, TRIM65, ITM2A, CRYZ, MTMR1, ERP44, QARS, GOSR2, POTEI, CAMSAP3, LGALS4, CLPP, ZNF830, MFSD1, ZNF787, NBPF12, VWF, COX5A, PCSK5,
HNRNPK, SC5D, BMP1, NID2, TOM1, SUCLG2, ST3GAL2, QTMAN, ZNF576, LTBR, B4DMQ9_HUMAN, TFF2, MS4A10, CDO1, CACHD1, HTT, TRPM7, ATXN1L, PORCN, MIB1, TRADD, NEMF, AQR, COMMD3, MAMDC2,
TRAK2, ANKRD10, CYB5D2, CHSY3, INSL5, F5H8K0_HUMAN, FGFBP2, STK33, RAB3GAP2, CMC1, GNB2, AGAP3, REG3A, AADAC, PTGES3, EME2, TRIQK, GSTM2, NUP62CL, SGCE, MRPS25, COBLL1, HMG20A, PTPRK, RAB11A,
UMOD, SUSD2, EEF2, ATP5MG, BCAP31, CRTC1, OTUD4, TRMT2B, SPAST, VARS1, CTSO, LMNB1, SUPT20H, KPNA6, PFKP, ADGRL2, HTR3A, SERP1, SERPINA4, AUTS2, EFEMP1, RAB22A, EPHX2, UNKL, STAP2,
FYRD1, GDI2, GLS2, GIPC2, TERF1, STOML1, B3GALT5, CTDSP2, FAM234B, MYO9A, POU5F1B, CTSH, PLBD1, SLC13A3, NLRP3, CCDC88B, ZSWIM4, EIF3A, FLNB, VPS26B, PPIA, MTMR4, ORMDL3, TNFRSF21, ZNF106,
ANO9, PLAAT4, CSF1, DDX41, LYZ, IFI27L1, CNIH1, CYLD, IRS1, SECTM1, RAP1GAP, CLPTM1L, TAGLN, LFNG, CCL3L1, PSPC1, CYP3A43, HOOK2, AP1M1, GGT2P, GPI, RANBP1, PPA1, TRIM11, NECAP1,
MEGF6, ECE1, PLEKHA5, NAA35, CZIB, USP24, KRT78, GDPD2, GNAS, TATDN1, SUMO3, CAPN13, ALDH1L1, PSMD3, PHLDB2, ARL8B, PRPH, POGZ, DCT, GFPT2, GFRA2, TCF12, PRPF4, ETS2, CRIP1,
DPYSL5, LGALS9, IDH1, MUC4, ZNF394, PLG, GOLGB1, CMYA5, HSD3B2, PDCD7, KATNAL1, ZNRF2, BOLA2, SPP1, PUS7, TOE1, GPBAR1, TOR1AIP1, SSX4, F13A1, NPC1, SSR4, ZNF566, SLC25A45, A4GNT,
CACNB2, NFRKB, PCCB, ITGB2, ICAM1, KCNJ10, KNDC1, PSMB3, ANP32B, EFCAB7, DCHS2, CYSLTR1, CUZD1, MTR, ARMCX3, WAC, PATZ1, KLF15, RALGAPA1, NEDD4L, PRRC1, NPPB, TPP1, CMIP, ZNF713,
ACOX2, SLC35D4, MIOX, TMED9, SAP30BP, GCM1, TLN2, TPM3, KCTD20, RPLP2, TCF7L2, H4C8, SLC35F2, CAMK1D, KIDINS220, NACA2, PTBP1, MAP7D2, PRKCB, NCOA5, PSMA5, FCRL6, DES, TNIK, BST2,
EEF1D, CD163L1, ARF1, IGF1, NSD2, CTDSPL, RNF113A, MTMR9, TMPRSS9, CTSC, ZC3H7A, DEPP1, ATAD2B, FLNA, ATP5MC2, GLP1R, HPS6, LIMCH1, PDHX, CDC40, HDAC10, TXN2, KRT13, CPT1A, BHMT,
PLIN2, NOB1, MRAS, DCAF5, PCCA, PSMD6, PGM2, AIMP1, AR, HEG1, MTHFD1, POLR2J, HACD3, CRTC2, HSPE1, H4C16, CLPB, PGM1, MTFR2, GBGT1, PFAS, NDUFA13, APRG1, RPS26, FGF9,
YEATS2, SHROOM1, PITPNA, ZFYVE28, UNC93B1, NRCAM, EIF2B5, SLIRP, METTL22, TLR3, NUBP1, SPP2, CHCHD2, PRKCA, ISOC1, ZKSCAN1, PTPN2, ZBTB1, DAO, PNO1, PSMC5, MRPL48, PHF2, ASPSCR1, QPRT,
TBC1D22B, EFHD1, MSN, BABAM1, ADGRF1, CCT7, ICAM3, SRD5A1, PDIA4, SNRNP35, HOXA9, S100A9, PABPN1, BBOX1, MGMT, ACSM1, MCMBP, POLE4, MAP3K8, H3C10, VTI1B, PTGER1, MSL3, APOH, NEIL2,
FAF2, DGKZ, INPP5F, VIRMA, BMP3, DYRK1B, CXCL16, TMT1B, MTCH1, UBXN1, DMRTA1, TIMM17A, ZNF7, DUT, PRRC2C, FUT3, ANTXR1, MMAB, ACP5, DCPH1, SH2D4A, SLC35A1, RPS27A, RTKN, RALGAPA2,
EIF4G3, AHR, SLC25A22, ERP29, KCNJ15, SNRPE, FRMD1, MCFD2, PLEKHG2, A8K0M9_HUMAN, CDC50A, EIF4A3, NOMO1, LLPH, UNC93A, SEC14L2, TMED4, ETFB, MAIP1, EPS15, SAT2, ILDR1, RALGAPB, SLC25A13, SLC25A17,
MRC2, HOOK1, PTHLH, ATP11B, EIF1B, ST6GAL1, AGR2, RNASE1, ZNF527, HMGXB4, EPS8L3, PLCE1, FBLN5, ANXA7, TNPO3, MYL4, SLC25A6, TARDBP, BCO1, IL4I1, ZNF24, TMEM223, UVRAG, IFIT5, PRKD2,
PRKCD, SLC44A2, MMP15, ALG5, TM4SF4, KLF9, STAT2, NES, KRT18, VRK1, PGRMC2, GTF2F2, HEXA, FAS, 61E3.4.4-001, ZNF180, PPP1R1A, TMEM192, MTUS1, RPS3, PCDHGC3, RALY, BLVRA, CCDC9B, ATXN7,
KPNA4, ABCD1, SIAE, PPP1R13L, COL6A3, HCK, DCDC2, ZMAT2, TATDN3, MTF1, ATP8B2, ACBD4, PRDM2, SH3RF2, NEURL4, ADAM19, CPS1, AFG3L2, WWC2, LRG1, QKI, KANK2, CCDC97, HSPG2, NAA10,
TMLHE, UBA2, ARHGEF38, GLP2R, UCHL3, NELFA, TRIT1, CCDC8, CEACAM6, DOK3, GJB1, ADD1, SLC17A2, CASC3, FKBP10, AURKAIP1, CREB1, AMOTL1, MELTF, U2AF2, COL4A5, PDLIM1, SHQ1, PDHA1, EPHA2,
HNRNPM, SLC7A6OS, WDR7, ATP5ME, UQCRC2, MCRS1, NR3C1, LAS1L, SPRED3, CLDN8, CCNYL1, SUGP1, BCL6, SCNN1G, LDHD, ADH1B, GKN1, SLC13A1, PEBP1, FRMD3, ZNF561, JMJD1C, RBM14-RBM4, TMEM204, STXBP5,
MPG, MAOB, ZFC3H1, DDX24, SLC28A2, C1R, FBXO11, MYO3B, TSC22D1, DNAJC19, NECAB3, RPL12, KRT14, ECH1, SPSB2, CDCA4, AP1G1, IRX2, RPL18, GAS6, CITED2, CBR4, AKR7A2, PGAM5, ARPC4-TTLL3,
BPGM, CCL19, VNN1, IGFLR1, CPEB4, SLC51B, FMO4, ATRX, ERCC6L, TMEM94, NSUN4, PINX1, ERAP1, HRH2, DNAJB12, SLC20A2, FBXO8, PACSIN3, PALLD, DMD, CTSD, VIL1, E7EQL1_HUMAN, SCFD1, ALG9,
FUCA2, RPS7, SMAP1, ACE, CD69, C1orf116, IRF5, A8K9N1_HUMAN, RBBP4, CLASRP, F10, DBR1, SLC25A31, KLF13, METTL8, E2F4, RBM5, PTGDS, HELQ, RABIF, LRRC47, RNF115, FDX1, PPP1R15B, NIT1,
ITIH4, CLRN3, ANAPC13, CSTF2, CLEC1B, MRPS11, COPS5, DSC2, ZNF529, TM2D2, CCDC91, APPL1, ARHGAP32, ARL15, ACIN1, ZC3H15, NPIPB3, CHCHD1, RNASE7, INSRR, XRCC5, TPGS2, DNAJC25, DLG1, PEX13,
NFAM1, SLC38A12, DOCK11, SRP14, PTCD3, CALD1, FKBP15, FCHO2, EAPP, CYFIP1, FABP2, PLK1, FASN, MAT2A, AGA, EZH1, SMC5, CD1D, FBXO22, FPGT, ANKHD1, RPSA, KCNK1, KHK, SLC25A37,
CXCL11, CHN1, PDE3A, SHMT1, DOCK8, RPTOR, AQP12A, LNPEP, SERPINF2, NUCB2, TPSAB1, TFIP11, ALB, TARBP2, SLC38A6, CA7, OSBPL5, CFHR4, SRFBP1, GDI1, ANO10, REEP5, FRZB, ZFHX4, H3C4,
TTF1, MAPRE1, CNR2, CLCNKB, RMDN2, GREM1, PPP2R2A, NRN1, ME3, KHDRBS2, SLC25A46, TSLIG2, ARHGAP9, NAGLU, CD68, MEF2B, FOXP4, SNRPA1, PPL, PRDX1, HERPUD1, TBC1D7, YBX3, DNAJC6, LTAP1,
NR1I2, YTHDC1, C4A, ZDHHC2, CENPK, TRIB3, RITA1, SSH2, BATF2, GPR107, MEN1, CACFD1, STK4, RSRC2, TFG, TLE2, ARF4, BTBD2, NDUFA12, SRP68, CBFA2T3, ZCCHC8, ATXN2, PSMD7, C6,
CD47, PYGL, NAA38, CNN3, RASSF6, GALNT10, NPEPPS, CACYBP, SLC4A10, EPRS1, SMARCA5, SLC39A1, IKZF1, KPNA1, WAS, IFIT3, RPS4X, APLN, RNPC3, VSIG1, TTC21B, RGS14, PHB1, ATP5PD, LYRM1,
LRCH4, POLDIP3, SORL1, MARCO, RBM14, PDCD5, EWSR1, LRRC25, RNF139, ATP2B2, CDS2, FLCN, THAP1, SEC24B, BLOC1S3, GBP7, PHKB, USP3, GDPD3, SAR1B, PLD3, TNFAIP3, BLTP2, COA4, ZNF644,
XPC, RNPEPL1, BAG3, PBXIP1, OMA1, PGLYRP4, EIF2B3, APOC3, CD4, FUBP3, CCNO, SLC6A18, SLC12A2, CS, HARS1, PCNP, GK5, RNF10, SFRP5, NOAZFP, MIEF1, TRMT1L, SERPINH1, ZDHHC3, DERL2,
ARHGAP36, GNPDA2, ADCK5, ACY1, JPT2, UBE2E2, GPR15, FMNL1, ATP5MGL, ZNF573, SNU13, PTPRC, MUC5B, LIF, DNPH1, TSPAN33, WFDC1, ESF1, AIM2, TMEM167B, HDAC1, CP, SRF, SERPINA1, DDX1,
NR1D1, RCN3, ARHGAP24, SPATA13, WDR26, ZNF446, MRC1, YWHAG, IFRD2, LNPK, CCDC88A, WASF2, SOX15, AGXT2, XAB2, MYL7, RAD50, HNF4A, TMEM35B, AFM, ASMTL, SERINC1, PTPA, PKD2, RASA4,
MMP10, FAM241B, ST13, GZMA, ACVR2A, APOBEC3G, TUBA1C, CHURC1-FNTB, THOP1, PAWR, SLC30A4, RPL7, THNSL2, APTX, ARID1B, HSF1, NSDHL, MED8, CDIP1, SPHK1, PKN2, ZFP2, PRF1, SLC39A11, SH3KBP1,
SIDT1, CARF, ZNF841, NPY1R, TAF7, FOXJ3, KDM5A, CD274, PLS3, GGPS1, HP, CRLF2, DDX52, USP21, REEP6, CCNG1, KCTD9, TSPAN17, STC1, IL7R, ZNF385A, HRNR, NKTR, STAM2, ALDOB,
FNTA, RTTN, TGFBR2, HTATSF1, QTRT1, COPA, PIPOX, CEBPA, ESRRA, COPS6, SOAT2, PGM2L1, TSKU, NOP16, MEP1B, KHSRP, TOPORS, WDR33, E2F1, PGAP6, FNTB, RCN1, ADCY6, ZCCHC4, CDKN1B,
SSPN, TCEA3, HSP90AB1, ADAM10, PAPLN, TST, KL, TBC1D5, HSD17B10, ATP8B1, ANXA10, VPS35, FKBPL, SMYD3, ENPEP, PAK2, RETREG2, EHHADH, HDAC8, EIF5A, STARD3, SCARB1, OLFML1, MSMO1, BCL7A,
LMO2, CISD1, ARL6IP5, SLC5A6, DDX54, NMRAL1, PMEPA1, HIC1, SLC27A5, ARHGDIB, ADI1, RPL28, PLSCR1, PHACTR2, PYGB, PRELID1, SLC12A8, ENPP1, PSMA6, DDRGK1, SHC1, G3BP1, CNGA1, RUVBL1, KHNYN,
NDRG3, CFD, NDUFS5, UPK1A, CUL1, COPS3, S100A12, CAP1, ALS2, DLX2, APC, ATP11C, ATP6V1C1, HIVEP1, CALR3, CEP120, MAGI1, USF2, RALGPS2, RGS9BP, C5orf63, ZNF112, TINAGL1, KYNU, ICA1,
PRCP, RINT1, LIPF, DMTN, LRRC32, CD82, CFAP45, MOV10, HOXB6, SIGLEC1, WAPL, TRPM6, GSDMA, P2RX7, CASZ1, TGFA, USP22, VRK2, ANKFY1, AAMP, IAH1, INF2, TXNDC9, PERP, BCL2L10,
LTF, CD200R1, PACS2, PARP1, RPS2, ZFR, SNX27, MAP1A, NTN4, ARHGEF26, FRK, APBB1IP, CALCR, FAM76A, NSUN3, TNFRSF19, NTHL1, OXCT1, HGS, FOLR3, EVI5L, FNBP1L, ZNF236, EFNB1, SLC12A7,
GTF2I, CREB3L3, GOLGA5, TMOD2, DCAKD, MRPL38, RBMX2, PPHLN1, ERGIC2, TMSB10, GIPC1, ATG2B, UVSSA, TET3, CALCOCO2, SAA2, XXYLT1, NUCLEOLIN, ELAPOR2, CHMP4C, MMACHC, SUCNR1, AUH, MUTYH, FERMT2,
CLEC2A, ITPKC, ABCD3, FCN3, MAP1B, TRAF2, COL6A2, CCDC92, SPC25, HBB, PTPN23, USP33, PNISR, ITGA2B, PPT1, MGAM, MUC20, GALNS, PDLIM7, ZNF235, SLC7A10, SELENON, SLC6A8, ARPC1B, TM4SF20,
TTC1, YIF1B, OSTF1, BMERB1, FMO5, TRMT112, CD59, ATIC, CCNG2, NCOR2, CHM, VPS16, ZNF780A, POPDC2, ACAD9, KRT10-AS1, DCAF11, HHLA2, SULT1A1, KLRG1, ARRB2, MAT1A, ZPBP, SSR3, MNAT1,
SLC7A11, KIF24, ADSS2, TMPRSS2, CASP9, C2CD5, SNX6, GNPTAB, BIVM, CGNL1, GTF2H2C, ZNF496, SCNM1, GPX3, REPS1, PSMB10, PPY, MROH7, SBSN, SELENOS, MARCHF4, ERG28, MMP7, PSMC1, PPP1R7,
OCIAD2, CLASP1, INSC, GLMP, CRTC3, ADSL, SNRNP25, TRAF1, NAA60, ING3, INSR, RFC1, SLC17A1, VNN2, ACSS2, TMOD3, CTBS, CA2, ZNF587, CXCR4, ITLN1, ITPRIPL1, AKAP8, CHMP1B, TDG,
ELF1, EIF4B, MRM1, GDNF, VAV2, KAT6A, WARS2, HEPACAM, MTHFD2, BAAT, UBE2E3, STN1, RORA, GLIPR1, DSP, AS3MT, SMARCA1, DENND4C, PTPRR, MICU2, LGR4, CD164, CASD1, BAG2, HMGN1,
DNM1L, C8orf44, HMGA1, FBXO7, SNX24, CYP8B1, NSMCE1, TCAF2, GPX2, STX17, SAV1, BANK1, CBX3, PLA2R1, CASKIN2, SLPI, HOXB7, BRD3, ATP4B, MORF4L1, GTF2H1, PODN, FERRY3, EIF4ENIF1, UBLCP1,
CUX1, SPTAN1, FGD5, AP1AR, CMTR1, MAGI3, TMEM214, CTSK, RREB1, STX8, ZCCHC17, EAF1, IBA57, MMAA, UTP18, FCGBP, CLCA1, DPYSL2, JUNB, LEMD2, ARGLU1, HEPH, MFAP5, ZNF358, RNASEL,
RP1L1, PLGLB1, ZSCAN18, MMP28, KCNK16, CCL3L3, NUP214, CXCL14, DOK5, ITPKB, SPAG9, PAXX, HNRNPA1, DNAJB2, TPX2, ALS2CL, PTPN11, SORBS2, C1orf115, ZZZ3, ATF1, CLIC2, PAX8, CXCL5, DLGAP4,
ATP6V1B2, EEF1B2, H2BC6, DUSP21, SSUH2, FNIP1, GAA, TIMMDC1, HNRNPA0, GGCX, ANXA1, CTDSPL2, SULT1A4, STIM1, CDC23, TNS2, MYH9, SIRT5, ZCCHC7, RAN, NIPSNAP1, POLR2C, NDFIP1, PFKL, SYTL4,
XDH, SLC27A2, TACC1, PAFAH1B1, THRAP3, GLIS2, PPP1R13B, RNASET2, MAP2K2, POLM, MGST1, FAM114A2, SSR2, EMC3, AAK1, ZNF281, AMER1, ABHD14B, ABI1, USP34, BCL2A1, LRRC8A, CCNDBP1, ERBB2, FAM13A,
B7Z8C9_HUMAN, SFXN1, MRPL35, H3C8, ASB9, CERS5, PDCD4, UGT1A9, RGN, PITPNM3, PLA2G2F, PYCARD, EIF3E, CCDC9, WBP1, SLC27A6, LETM1, ELF2, RPL30, AZI2, MPRIP, RASAL2, MIA2, PKNOX1, GKN2,
SIAH1, PSTK, DDX21, F12, NBN, ARHGDIA, PROS1, C2CD2, AP3D1, MCM3, APOA5, RPS27, CCL23, DAB2, KIF22, DHRS4L2, OSBPL2, SULT1A2, AGMO, LARP1, HBA1, MTDH, SRXN1, HNRNPD, CRAT,
CRIP2, KDM1A, MS4A4A, TKFC, TCOF1, ENO3, PPARGC1A, GYS2, CCL14, ZNF219, CAPG, TEFM, TFR2, ADAM8, SLAMF6, RANBP10, SIK3, ADAMTS5, TYK2, PITPNM2, ATP1A4, NUP188, PTGR2, PUM1, CD53,
ADTRP, GJB3, ATP1A1, NR1H3, DSN1, AIDA, SLC19A1, NAGK, GUK1, PDGFB, CNIH2, GAB3, ASL, FLAD1, HOXD10, ERMP1, PDLIM5, NME7, HSH2D, POT1, FMN1, IGFBP6, DNAAF5, MDM2, BAIAP2,
NAIP, CLTC, SLC29A3, RPL23A, ITGB3, EMC1, PDK1, ACSF2, C18orf54, ALDH4A1, B3GNT3, COQ8A, RHBDD1, GNA12, NLN, SP1, CCPG1, USP32, MBD2, SLC38A11, PIK3CG, MAT2B, SNX8, BCL9L, SLC49A3,
RNF19A, ZBP1, TMPRSS11B, CCND1, H2BC14, CFHR1, MGLL, AHSA2P, ATP13A1, NECAP2, FHIT, TCEAL3, GNL2, ARL1, PSME2, UMPS, RAB6C, BOP1, ZYX, IRF2BP1, PTPMT1, MICALL1, PPIE, SBF2, TRRAP,
SDC4, ACTB, TBC1D9B, MOB2, THBS3, COMMD1, WNK1, ARG1, PPP6R1, SEC24C, SLC38A10, RGS5, SF3A1, GUSB, C9IZ59_HUMAN, DGKG, SMARCAD1, PEX2, AKT1S1, LMBR1L, ALDH18A1, ISL1, CYP2E1, DKK3, RPS6KA3,
CELSR1, CRELD1, MCF2L2, FUZ, EFNB3, TNRC6C, TMEM50A, ABI3, H4C9, CRADD, TSNARE1, RPL4, PIEZO1, SEC16A, KLF2, ISOC2, AKR1B1, NAA20, PRELP, FIGNL1, ATG13, ZBTB2, TSPAN5, PALM2AKAP2, JPH2,
ANKLE2, ELMO3, SLC22A16, CDC42EP4, U2AF1, APOL2, SLC22A1, TM9SF3, LATS1, C11orf52, CIDEB, SGIP1, DMBT1, AZU1, CTNNB1, HBD, MEPCE, ITGA1, STX4, PPFIA2, EHD1, LPIN2, NEXN, F2RL1, DVL3,
TAGAP, EXOG, USP20, NF1, EIF2AK2, SEMA4A, DPM2, DPYD, LOC440335, PEG3, AKR1E2, NR2C1, PSMC2, KLHL22, ACSL4, HK3, KMT5B, LTA4H, RPL37A, LARS1, BLTP1, HUS1, ZNF816, MAP3K11, PTPN21,
HM13, PAQR5, CLIC5, RPL36, LIG3, DPY19L4, TMEM182, NOL3, CCK, ZNF468, HNRNPDL, STOX1, H4C2, HYPK, YAP1, SLC28A3, GRTP1, EMB, PLEKHO1, MT1H, GRPEL1, YWHAH, MCEE, ALMS1, DDB1,
PAN3, TMEM87B, RPA3, EPB41L3, C10orf105, RORC, MFGE8, ACTN4, A2M, ABI3BP, BLCAP, DHX34, TGFB1, SHARPIN, STMN2, MAN2B1, STAR, C11orf68, CRYBG1, APOL3, DBI, BRINP1, PRKCQ, ZNF827, NEK6,
GRWD1, SHB, ZFY, NADK2, SH3BP5, CYP4X1, PMM1, TNFSF14, NAB1, CNST, B5MC82_HUMAN, LARP7, PPIL4, SPATA7, KLHL7, BICDL1, CCT2, KIAA0319L, SLC22A9, MECOM, NDRG4, SLC16A4, NDUFB5, GPT, AGTRAP,
NEURL1B, CATSPERZ, GPNMB, MCM8, COMMD2, MSLN, CLEC18A, RPL27, AP1M2, AFAP1L1, CDCA8, TUFM, POR, AVPR1A, EDC4, NDUFAB1, ANAPC15, TASOR2, PCDHB14, ATXN10, KY, MST1, SERPINA6, ALDH3A1, SH3D19,
TNFSF12, LDHB, GANAB, VTA1, ITIH1, TMEM205, MESD, PCNT, PCP4, SLC25A39, ZNF579, CYB5B, PSMA1, FXR1, COQ9, RILPL2, KIAA1217, LIN7B, CTRB2, LMF2, PNPLA6, BACE2, CYP2A7, CLEC4G, GK,
GSTK1, SAAL1, VPS13D, ARL14, AVEN, KIF13B, ZDHHC14, TAFA1, DYNLL2, RDH11, PURA, DNASE2, MISP, MAGT1, SLC12A3, RHPN2, PUS7L, OSBPL11, PRKAR2A, TADA2A, TOR1AIP2, BTG1, PTGIR, CES2, DDX27,
UGT1A4, L3MBTL2, DROSHA, PXN, RNF7, LAPTM5, MBD1, GCK, DSTN, WDR44, MINK1, CIDEC, ZNF829, CYP51A1, NMD3, SPAG1, ATAD2, CDNF, H3C3, LAT, KIRREL1, PEX5L, YIPF5, PABPC4, HCAR3,
SEPTIN11, DUSP3, ADAMTS13, BNIP2, SYT12, TM4SF5, SPCS3, NGFR, TMX1, MRPL36, ATG9A, PFKFB1, PDP1, SLC15A1, TTC28, UBL5, GPRC5C, FDFT1, ISCA2, ANLN, NNT, PTGES, ANXA6, NUP133, OLFML3,
FDPS, FTSJ3, ACO2, SH3BP4, EPHX1, TLN1, GORASP1, HLCS, CNDP2, BORA, HACL2, AHSA1, SCAF4, MASP2, BMF, C16orf89, GMPPA, SMPDL3A, HOOK3, STC2, SLC36A1, ADAMTSL4, TBX5, PSMD12, PARD6A,
MIF4GD, FECH, UPB1, NRG4, MMP19, SLC2A1, DFFB, EFTUD2, TLE3, DHX9, TRAPPC10, IGF2, HPS5, UBAP2L, MTARC1, ANGPT1, MSTO1, LEFTY1, RAB18, MAP2K6, UNC5CL, ZNF687, NTMT1, IQSEC2, IMPDH2,
PYM1, OXSR1, NPRL2, NAB2, KRIT1, FAM131A, RPS15, TSEN15, H1-3, CLCN3, GYS1, TIGD5, SLC25A34, CDX1, API5, LYN, ACSM2A, DHX30, S1PR4, PAK3, ART5, RUNX1T1, KIFAP3, SLC15A2, HTR2B,
DARS1, AGPS, TLR10, IRGQ, TMEM174, LMNA, RTL4, SULT1B1, GCH1, TPD52L2, EVI2A, CELF1, ABCF2, APIP, FN3KRP, EEFSEC, SLC35B2, NR2F6, MBTPS1, ARFGAP3, F2, HSPB6, ACADSB, DHRS7, AQP6,
DNAH6, BAG1, TMPRSS4, PARP3, SEPTIN10, CYP2J2, ADK, AHSG, PSG4, GSDMB, DBNDD1, SEPHS2, SLC25A1, TRIM41, INPP5J, TMEM61, SUN2, ZFP36, ZEB2, TMC8, TVP23B, RPS28, HIF1A, CCDC88C, PTGES2,
RLIG1, ABCC5, RPIA, REXO1, ANKS4B, DNAJB6, CREBZF, BGN, SEMA3G, ATP2A2, DHX29, ARHGAP42, KISS1R, GTSE1, CGAS, AOC1, IL23A, TCF25, CD151, A8K613_HUMAN, SLFN11, DIABLO, CHGB, KPNA5, SLC35D2,
STK17B, ANK2, TOR3A, NOP2, EPPK1, ABCG8, FDXR, PSMD4, SORBS3, DHTKD1, CDC42BPB, PTPN3, ALKBH1, GFAP, FUT6, MVB12A, PSMB4, TBKBP1, RAPGEF1, NFIC, NDUFS3, FSTL4, PPP1R12A, MAPKAP1, MAOA,
PAX2, POLRMT, TOMM40, MEF2A, CAMK2G, GNG12, LRCH3, PARP6, MATR3, H1-10, RIC8A, TRIM68, RPL11, ARNT, CTTN, CHDH, DLK1, DPT, IDH2, AOX1, ALAS1, PLXND1, SMS, CPVL, ARK2C,
NSUN2, PLA2G2A, ACE2, TFRC, HDAC11, C2CD2L, HSPA8, SEC11C, DEPDC1B, DTX3L, BKGD, C1QA, GALNT9, VKORC1, PRR5, ERF, KCNJ1, RPA2, TDP2, VAPB, CLEC4M, ZNF563, IQGAP1, P2RX5, CHPF,
SGCA, UCHL1, ANP32E, NUP42, COL4A2, RRAS2, TNS3, CTAGE1, CYP2C18, STRN3, PLEKHG4, SUCLA2, SVEP1, VPS13C, APOC1, FHL3, NDUFA10, MOCS1, DCAF16, FOXK1, ASB3, RAB3IP, SLC9A6, LUZP1, VPS53,
PGRMC1, EMC10, SRSF4, FAM3C, APOC2, NEK7, PRKCG, DPH2, SLA, ZCCHC3, ZNF200, SMC6, RPL31, PIAS1, TBC1D22A, CYP3A4, ZNF598, SPDEF, BNIP3, LPAR1, TM2D3, ZNF524, PPP1R3G, ABCB11, APOBR,
TPST2, ABLIM1, ANXA5, MYO5B, TNFRSF9, SRRT, PLA2G5, OTC, SCRN2, MED7, CA13, MAPK7, CHMP4A, ORMDL2, HARBI1, AGPAT2, TSC22D4, CTHRC1, DRAM1, BSG, TARS2, CTRC, HMGCS2, PTPRU, C17orf78,
CPN1, MON2, CCNY, TTR, EIF3J, PKP3, CCL21, NAMPT, MCCC1, STMN1, SEC62, ALDH1B1, IL6ST, KATNBL1, DUS1L, NUDT6, EDAR, TRAK1, HDAC2, VILL, C1QB, OSTC, PGA5, CRK, NDUFB11,
ARID4A, TFAP2C, VAC14, ATP1B2, GFM2, LIPA, HTRA2, CES3, TESK2, ECM1, EPS8, NUFIP2, DOCK9, CYBB, HERC1, DNAJC9, KRT33B, TCF4, PDXK, WDR74, P4HB, TLK2, PLCB3, GZMK, CUL2,
AP3S1, SERPINB1, GNAI2, DHRS4, GTPBP4, BMP2K, PFKFB2, MEA1, GMPR2, ASAP1, SESN2, SERPINB3, SLF2, AVPR2, METRN, HSPB1, STOM, TTI2, EML4, A8MZD0_HUMAN, BYSL, CD2, MYO15B, VPS8, ANXA13,
STING1, EFNA3, KRT10, DAPK3, GNPNAT1, EXOC1, RHOA, FKBP4, UQCR10, THRB, ARID5B, TMEM9B, NRG1, SGSH, CSTA, RPL24, GAREM2, CXXC1, ATG16L1, CPM, NUP93, MAP4, CALML3, PLPP3, POMT1,
BLOC1S5, ZNF655, FAM20A, WDR24, NPLOC4, CLYBL, SLCO1C1, PRDM10, POU2AF3, MACF1, KRTAP13-3, TMEM63A, H3BMM0_HUMAN, EMSY, PTGFR, CCBE1, EIF4EBP1, MRAP2, PPP6C, PPP1R12C, CDK18, HACL1, GSTT2, CHAC2, SSX4B,
KHDRBS1, EMP1, FRYL, GRHPR, MKNK2, ATP12A, ESD, TFB2M, CLN6, DCAF6, PHF5A, JDP2, MFF, SETDB2, RGS2, C3orf52, CDC42BPA, TIGD6, GTF3C6, NR2F2, PMM2, PDIA2, BTNL9, ACOX3, PIGK,
STARD10, REG1A, CCT8, GUF1, ARAF, ETHE1, SLC5A2, DENND6A, EIF3D, AK3, PCM1, HTATIP2, DPP7, PGAP3, SLU7, NAV2, CMC2, HNRNPH1, DAG1, SIGLEC15, SERPINA7, SDK1, NMNAT1, STXBP2, DMRTC1,
H2AC11, MPHOSPH8, ANAPC2, VPS45, MLF1, FTL, NME1, RIT1, ZNF3, VDAC2, AKNA, TOP2B, MIER1, MARCHF6, ADRA1A, E7EVK2_HUMAN, RNF5, MAP7, NACA, FBXL19, SLCO1A2, WRAP53, SIPA1L3, ENO2, ZNF608,
UGT2B10, RFC5, KNSTRN, SMIM3, CHN2, SURF2, CYP7B1, DDX42, THPO, EHBP1, PSMD14, SUOX, ZNF408, HDAC5, TTPA, KRT2, SACK1H, TRUB1, CKB, IFNAR1, FERMT1, TNFAIP8, MYLK4, IARS1, DST,
GPD2, RER1, CPSF1, DNAJC1, NUCKS1, CDH6, ADRA2C, SDHD, AK2, SSR1, SMG9, IGF2BP3, CRYBG3, WDR13, SENP6, SART1, H4C13, SWSAP1, FOXO3, MET, H2BC8, CTNNBL1, DUSP6, WDR81, PFN1,
TSC22D3, PLAA, GRIPAP1, ECHDC1, KCNK15, DLD, ANO1, CXCR6, MLLT6, CLDN10, SLC9A3, CDCP1, RAB42, ECI2, SNX7, PKD1L2, GPER1, NCEH1, SPAG16, GRB2, ITGA11, DOCK2, DHX32, SCN7A, SLC51A,
RBBP9, LIME1, BBX, SCML2, LIMA1, RPS3A, SREK1, SCGB1A1, TDRKH, SF3B3, SPG21, TEX264, DMRT3, CCKAR, DCTN2, ATP2B4, TADA3, ABCA6, ZNF410, LARGE2, FAM89B, NIPSNAP3A, EED, IRF2BP2, AASS,
SCAF11, AP4E1, WDFY4, STAG2, ERLEC1, MED13, DNAJC22, GLDN, CCDC107, FMO3, EIF4E, CARNS1, NAPSA, MRE11, FAM3D, TCEA1, TNRC18, BCCIP, MMUT, TMEM68, POLR2B, FGD4, SCFD2, BCL2L12, KLC3,
UBA7, GGA1, STRIP1, PARP12, CD44, NRIP2, SMARCAL1, NUP205, RNF121, GATAD2B, RPS6KA1, ANG, PROC, CADPS2, TNFSF13, RERGL, TFPI, H2BC18, UCK1, NOS2, FEZ1, PDGFRL, DEF8, CNTRL, HECTD4,
NFATC2IP, CIMAP1D, GLYATL1, NOL9, ERRFI1, GAMT, NAV1, NR3C2, LPCAT1, CYRIA, GTF2IRD2B, PADI4, VEGFC, KLHL15, PPFIBP2, SLC36A2, NOXA1, GPATCH1, KIF2C, DCAF1, ACSM5, ATM, BARX2, GPRC6A, LCP2,
CAMKMT, CLPTM1, PALS1, NDUFA9, THOC7, COIL, SLC6A13, ZNF395, SAA1, JUP, NKAIN3, NR0B2, PCTP, ECSIT, COASY, MPPED2, SLC4A1, ITGB5, ARSD, MICB, SERHL2, GYG2, CNOT12, AKAP9, RAI14,
ALDH1A3, PDXDC1, FOXF1, IGSF11, RNASE2, DRC3, USP39, SMAD1, MRPL44, DOCK1, PBX2, ZNF669, MYCT1, DDX18, HINT2, EIF3L, GJB2, NPHP4, FRMD4A, SLC6A7, ZNF335, GP1BB, MYLK, SGTA, SAMM50,
GOLGA2, DNAJA3, SLC25A11, HNRNPAB, EEF1E1, DIAPH1, TINAG, H4C3, SOS1, PNPLA1, SLC31A1, DHRS2, BOD1L1, NXPE2, NSD3, RIF1, CYP4V2, FBLN2, CCDC6, FXYD4, PPM1A, UBR5, HPS4, POLR1B, CEP192,
TGM1, HFE, ARL4A, TMEM52B, HDGF, RARRES2, DNALI1, IGFBP1, TOR1A, ESRP2, TIMM50, PPM1B, SACM1L, FKBP9, PHC3, PGD, METTL1, CCR6, CERS2, TF, CAPNS1, PI4KB, BCL11B, TOMM34, HLA-DRB5,
UGT1A8, TSPAN1, KPNB1, PIGO, KCTD7, ZFYVE19, CLIC3, TUBB2B, SHANK3, ABAT, TMEM245, DEAF1, RBM41, OFD1, BLOC1S2, MRTFB, CCKBR, ZHX1, PDIA3, CHD3, PSMD2, TPM2, SLC25A40, BET1, ADCY9,
SOX6, RPLP0, NCAM1, GGT5, MTUS2, TCP1, ZNF623, TMBIM6, EMC4, RPS24, GPR180, SCN5A, AKAP5, GCA, CHD2, SLC35F6, AKT2, ATRAID, SLC60A1, HRG, PPP1R14D, ZC3H4, METTL3, PKP4, CTBP2,
WDR55, PCGF6, ZBTB3, RNASE4, SELENOP, CORO1B, CENPU, NFYA, TWF1, NPL, STX12, SNED1, SLK, CERT1, ALPL, MRPL49, RAMP2, NUSAP1, SLC22A3, H4C6, LRRC41, TNRC6B, KDM4B, ARPC4, SLC25A36,
C1orf210, KCTD18, PLPP6, MTMR8, CHST3, SMIM1, ZC3HC1, GJB5, NAA50, TMPRSS15, SERPINB6, UBR4, CARD19, WASHC2A, GMNN, CREB3, IQSEC1, BEX1, CTRL, PEX11A, DLC1, SMPDL3B, PRPS1, HELB, HIF3A,
CTSF, CAMLG, RSF1, KAT7, PM20D1, DERA, PYGO2, PHKA2, RUNX1, DUOX2, DEFA1B, PALMD, AKR7A3, MRGBP, SRSF5, THYN1, ANKRD27, SAP130, AASDH, SLC10A5, SERPINB8, SOD2, UNC13D, NPY, ACYP2,
GZMM, MED4, BTN2A1, NUP88, CTR9, SPTBN1, HMGCR, SRSF10, SLC19A2, TP73, B4GALT1, EP400, NECAB1, IFNA5, FOS, ELMOD1, LEO1, SEPTIN8, TRIP10, CACNA1D, NCOR1, UCHL5, HSPA4, PITPNM1, NAPRT,
CIAO1, UBB, GLB1, SSBP1, TAF1, CLUH, ACAP2, ANO6, SERPINB5, HABP2, LRRFIP1, GUCY1B1, ZFTRAF1, CNNM2, TBX6, GLS, AQP8, CAPN9, SLC3A1, ACSL3, ADIPOR2, PRR15, TFDP2, CCL7, PSD3,
KLRC1, MYO1F, TENT5A, ABHD17A, ADGRL3, ENO1, LRBA, CLC, CYP2R1, GRAP2, CDC37, PTPRJ, ZNF33B, ABCB8, BAG4, ARSA, TENT2, RPL23, MARS1, FLVCR2, IL32, ZNF821, HDAC4, AQP3, LMCD1,
GAST, H4C15, TLR8, ZNF513, RAD17, ZHX3, STAT3, DNAJB4, LY86, RETNLB, PKHD1, NID1, GGCT, APOBEC2, TTYH3, IL33, MTOR, ERBB3, SREBF1, DDX17, SASH1, CTSL, PLPP5, NUP35, SERTAD4,
PATJ, SMARCC2, CTC1, NIBAN2, TMEM200A, PIMREG, AHCY, LRRCC1, AHCTF1, VPS4B, MS4A6A, ARPC1A, TAF15, ARHGAP29, CYTH4, IFI30, METAP1, ZNF552, RNF111, CASP2, ZFAND1, SLC10A7, MDM4, P3H1, HSPA9,
CDK5RAP1, RBM15B, ADA2, PPAN, MAN1A1, CFI, ME2, ZNF350, ANXA4, TTC19, GPR160, PSD4, VCAN, MECR, APOBEC3D, MST1L, RNF216, PI4K2B, CAMSAP1, CBLIF, OPA1, PPP1R37, TWF2, CLCN5, IDH3G,
HIP1R, SARNP, AK1, PRKCZ, CD14, UGDH, NUFIP1, H2BC12, GOLT1B, MBTD1, COQ7, HIPK2, FYTTD1, PHRF1, QDPR, MTNAP1, MORF4L2, DMRT2, CNOT10, TK2, WFDC2, ABT1, CYB5A, RBP7, GUCA2A,
MLL4_HUMAN, RAD23B, ZSCAN29, B3GNT6, NMRK1, RPS19, FAM3A, BOLA2B, MT1E, ZNF652, COLEC11, CXCL12, AKAP7, SSH1, MED15, TFE3, SLC33A1, DRC8, HMCN2, SON, SLC47A1, FGF1, RPS10, DDI2, GALNT4,
PNP, HEATR6, IRAG1, ITLN2, KLHL24, SRA1, ACTR2, RASA3, PIDD1, SMG5, GPATCH4, VMP1, DCAF10, PAICS, SCD, USH1C, HADH, WDFY3, NUDT16, TDP1, AKAP17A, LGMN, ATP6V0D2, PRODH, THEM6,
PITX1, RNF11, HSD17B6, EXOC3L1, MAP3K2, VSIR, NCOA2, ZFP36L1, DDX47, PPARD, JPT1, TMEM51, HS3ST3B1, IDNK, NIPA2, CD40, FAM174A, CNKSR2, LIAT1, MAST2, SLC43A2, KITLG, PRSS8, PAX4, EIF4G1,
WSCD2, MLPH, TRIM33, ASIC5, CRLF3, ZFAND6, SNX5, SPTLC2, FYB1, ARFGEF3, RSL1D1, SRSF6, POLR2A, MAP2K1, TTC3, UGT3A1, RHOT2, DCAF8, PIK3C2A, STEAP3, WASHC3, CALR, NVL, NONO, NOP58,
CYP20A1, CC2D1B, MVB12B, CD109, LMLN, MARVELD1, EHD4, PON2, GNS, CYCS, TRIM45, PPP1R21, AQP1, CGGBP1, TXNDC12, CCDC25, DEPDC5, SYNPO, MYB, CALB2, GCG, NDUFV1, DENR, ANAPC5, INA,
NDUFS6, LYPD3, POP5, TGDS, TP53RK, GNA14, CPTP, PHF3, F8A3, SMAD4, IGF2BP2, OSBP, CCL18, SEH1L, TMEM86A, SPTA1, TRERF1, MRPS6, ECD, DZIP3, OLA1, STAB2, FBXL20, NSF, TPBG,
SF3B1, PPM1G, DHX15, BPNT1, TNFRSF10B, APRT, SRSF9, NDUFB10, SST, ERCC6L2, COPB2, PPM1K, HMGB1, SLAIN2, GTF2F1, PLEKHG3, MICU1, CAP2, DEPTOR, CANX, SCN3A, MAP2K4, UBR1, ARHGAP4, THEMIS,
KCNJ11, SNRPC, PTPRA, MMRN1, PTPRO, ERH, NSA2, DNAJB11, GPR137, ABCC4, SPATA20, SUMF1, JAML, BRPF1, DBT, PARG, TAC1, HIBADH, RELN, M6PR, TMEM150C, EIF5, TRPV6, MCAT, TUSC2,
EXOSC2, B3GNT2, TOM1L1, AUNIP, SELENBP1, ZNF629, STIP1, GOLM1, SNX17, ERMAP, ACADM, KCNJ16, TASOR, COTL1, CRTAP, ALPK1, MARCHF5, HAUS4, COA5, SNX11, SLC26A6, RBKS, ILK, SLC43A1, HHIPL2,
PAXBP1, FGFR2, SENP8, THUMPD2, COPS2, KANSL3, DTYMK, SLC25A19, C8B, NFIL3, CEACAM7, ZNF609, PPIL2, ENY2, KIF21A, PNN, STX16, GGH, SMUG1, LRRFIP2, GEMIN5, COLGALT2, RECQL, ST7, FBP2,
CENPN, CRHBP, MT1M, NUP107, CCDC106, ITPA, ALKBH5, PJA2, PDIA6, MXRA8, JCHAIN, MTA1, S100A10, GIPR, THAP10, H1-5, CWH43, ANGPTL4, XIRP1, XRCC4, NOLC1, COPS8, TMEM248, SPATS2L, BAHD1,
TPM1, MOGS, CD52, TP53BP1, FBP1, CAMK2B, SNRPN, PARVA, DSG2, CRMP1, RSAD1, NELL2, PCBD2, SASH3, TBX3, CCNK, LMAN2, PCYOX1, FGFR1, XPO1, ERGIC1, ZSWIM1, PGPEP1, NFS1, STX18,
CA3, TP53I11, NUDCD2, VPS35L, IL2RG, GAPDH, PTTG1IP, MACROH2A1, AK5, BTNL8, AJUBA, GFM1, AMIGO2, PSG6, RAB8A, TXLNG, RPE, CTNNAL1, TNFRSF10C, ARPP21, LECT2, ARSL, CES1, SLC66A3, TP53,
SRRM2, RANGAP1, GALE, S100A4, ATP6V1A, UBE2M, LGALS1, POU2AF1, TRAM1, WBP11, GALNT2, ADH7, ABCD2, PIGG, PMF1, LRRC49, STK32A, MTO1, TBC1D4, PTGR1, H2AC4, SUPT7L, ZFPM1, TMEM87A, FCN2,
RAB17, MKLN1, UBR7, TNFRSF14, PDE8A, UBE2L3, ST7L, AFP, ABCC10, ABL1, GOLGA1, CNTLN, P2RY11, RPL19, SEPHS1, SRP72, PNPO, RNF167, DHX38, CHIA, SNX18, TRMT10C, ENG, CA9, SLC22A7,
HSD17B4, MTAP, PCNX2, FTH1, HERPUD2, COL6A1, KRT6A, LTBP3, PHF20L1, BRF1, AP2S1, CD247, ABLIM2, EIF4A2, H4C14, ESYT1, ASPN, MTRR, NIPBL, TRIM46, PRSS1, MFAP1, SETD1B, CCAR1, POGLUT3,
SAXO6, HCAR2, CALM2, MNDA, FSCN1, RNF166, PSMC4, ADAM17, TMEM107, SLC2A13, SCARF1, SAMD9L, SLC25A4, NOTCH2NLA, DYNC2H1, ITM2C, SMAD3, TMEM139, CDK11B, AIF1L, UBQLN4, TMEM38B, LPP, FABP1, SPRYD4,
LMO7, SKIL, SLC29A4, TREX1, RUBCN, BLZF1, WNT11, HPD, CPSF6, TSC1, GEMIN8, ADAMDEC1, HMOX2, BCL2L2-PABPN1, CD2AP, UBE2J1, TRIM5, ING5, GLUD1, APOD, RUFY3, APMAP, GUCY1A1, CLCN7, KCTD12,
GBF1, ANGPTL6, ITPR2, MYEF2, CMBL, TBC1D2B, TMC7, PTGFRN, MAP1S, ADAR, CAAP1, RPL14, ZNF302, PFDN1, SIRT7, HBM, GRHL3, CFHR5, VIM, GLOD4, TMEM45B, HNMT, TMEM131, ELK1, MRPS31,
MAPK1, PCDH18, TACC2, KLF11, ZNF586, CD2BP2, TBC1D31, MAPKAPK3, ZNF230, CD72, FCGRT, CEP89, NPC2, GTF2A1, SCRN3, ZNF592, FSTL5, CSDC2, DKC1, P4HTM, HADHA, RMND1, PREX1, RHOJ, ALDOA,
GATAD2A, SG223_HUMAN, MGAT5, PLEKHA1, OSGIN1, HSD17B13, SCIMP, ABHD2, ALKBH6, N4BP2L2, SPIC, MTFR1L, ATP1A3, BUB3, CTDP1, SLC7A1, PROM2, EIF4E2, LAP3, GGNBP2, ENTPD8, PPP1CA, SUMO1, PBRM1, H2BC4,
KRT19, EDEM3, LRRC19, ERFE, PZP, PDLIM4, TGIF1, RHOF, ZFYVE26, USP9X, PREB, APOF, PRDX6, DPF2, MARS2, HDAC6, GHR, NAP1L4, SEC31A, HSD17B2, PTDSS2, FAAH2, CARD8, NHERF2, STX7,
ACVR1B, SPEN, COBL, KPNA3, SLC14A2, SNX29, CYB561D1, SLC38A5, SLC22A8, SUPT3H, PEX19, CLPS, PDAP1, ARHGEF7, BCOR, TRAT1, GSTP1, PGBD1, BEST2, AGRP, TRIM8, ABCB4, NFATC3, NFIA, ARPC5L,
REEP4, SND1, YIPF6, MTMR3, SLC35A5, COPZ1, HEXIM2, TCF7, HSDL2, GBP4, SERPINB4, PHF23, RAB25, KANK4, GHDC, PRPSAP1, RBL2, VASN, PARP10, CDC42EP2, ARFGAP1, MPP3, STRIP2, USP42, SPDL1,
EHBP1L1, PDZRN4, SYNM, EGLN1, ID2, ACTR1B, EFHB, RAB34, RNF19B, FAM50A, SORBS1, AGK, ZCCHC10, ACTG1, KNG1, KDM4C, CFH, TIGIT, NRP1, SEM1, NDRG2, TMEM53, PCSK6, TMEM106B, TJAP1,
KIF19, HCFC1, RB1, ASPH, CTXN3, DPYS, EPM2A, FAAP100, APOA4, PODXL, NABP1, SETD1A, MTHFS, FES, SIPA1, SHISA5, FAM162A, ASGR2, RASIP1, SRPK2, CHD1, CALCOCO1, RTN3, DHX37, FAM222B,
EARS2, RMDN3, NUMA1, ZG16, PAH, SLC22A23, UBP1, RAB5B, SCARF2, ALDH9A1, RILP, SDSL, PML, MYL6, RIMS1, HIRIP3, PTPN18, RTCB, SRSF1, SEC23A, TMED10, ZNF248, ZNF280D, RBM17, ARHGAP5,
TAB2, ADAT2, DNMT1, ARB2A, MTHFR, COL18A1, CAPZB, ZNF366, IQGAP2, ZC3H13, NECTIN1, SPOCD1, PSIP1, MSRB2, GPX4, ANKRD13A, GLCE, RNF40, NUCB1, RABL3, PTP4A1, SLC27A3, MAP4K2, OS9, ADD2,
ETFA, RPP14, ZNF562, ITFG1, SLC22A15, UTP11, DEDD, LIMD1, SLC5A12, LAMC1, FOXA2, ARL11, ZNF710, SACK1G, KLHL3, HLA-DRB1, ATG4A, PPP1R9A, TNFAIP6, GBE1, WDR59, TSPAN4, BTN3A3, A8K854_HUMAN, RPRD1A,
TIPE2, ADD3, MED17, GRB14, ZNF781, AMY2B, CCNQ, TRIM38, ATP2A3, INPP5D, GRB10, MRPL10, PPME1, SH3BGRL, FEZ2, PEX26, PCGF2, TRAF3IP2, TIMP3, ABCC8, FZD5, SSH3, SGK2, PTPRN2, CPLX3,
LARP4, AKAP1, MS4A12, LAMB2, ANKZF1, B3GAT3, FBXO4, ESYT2, FCMR, CD19, URGCP, MTG1, CMTM3, BRD7, LGALS9C, TAF6, TEC, EDEM2, GRAMD1C, HOXB5, RANBP3, PSME1, IER2, FOXK2, ANKRD50,
RAD52, RRAGC, ASAH1, GJA4, RRAS, TMEM138, PPP1CB, CLDN15, COMMD7, N4BP1, SH2D3C, BCL10, RAPH1, KCNK5, BIRC6, NTN1, FRMD8, LXN, CALM3, HGSNAT, MBD5, ADGRE5, H6PD, STAMBP, ATP6V0A1,
BCKDHB, HMGB2, ATP5MF, VDAC1, ACTL6B, UBE2E1, P3H4, RGL1, RTN4, SNX3, SLC4A9, NME4, BRAP, IL1RAPL2, CLMN, RHOT1, NT5E, GPHN, RHBG, CAT, SNAP29, FOLH1, KIF20B, KLK6, TXNL4A,
WBP1L, KYAT1, SLC37A2, RGS10, MYO7B, IDH3A, HNF1A, ZNF616, MBL2, LAMB1, FAM111A, LTBP4, SLC50A1, CCL22, IFNLR1, TNNI1, TOX4, SLC39A9, CBX8, PLEC, ECHDC2, RAB39B, PADI2, CD5, HIKESHI,
SKIC8, TRMO, SLC35H1, PBLD, MLF2, ATP5F1B

Term: viscus
An internal organ of the body; especially: one (as the heart, liver, or intestine) located in the great cavity of the trunk proper.
Identifier: BTO:0001491
Parent terms: part of whole body
Child terms with annotated genes: adrenal gland (195); alimentary canal (1982); bladder (241); kidney (1349); liver (4841); pancreas (817); urinary tract (1555); spleen (708); parenchyma (4)
